Organism: Gallus gallus
Source: Gene Ontology annotations
Aspect: biological process
Evidence codes: IEA electronic annotation

Genes annotated directly (3):
- ANXA1 (annexin A1): involved in, IEA
- SH2B3 (SH2B adaptor protein 3): involved in, IEA
- MTHFD1 (methylenetetrahydrofolate dehydrogenase, cyclohydrolase and formyltetrahydrofolate synthetase 1): involved in, IEA

Further genes annotated to more specific terms (1):
XKR8

GO term: neutrophil homeostasis
The process of regulating the proliferation and elimination of neutrophils such that the total number of neutrophils within a whole or part of an organism is stable over time in the absence of an outside stimulus.
Identifier: GO:0001780
Parent terms: is a leukocyte homeostasis; is a myeloid cell homeostasis
Child terms with annotated genes: neutrophil clearance (2)
